Relations of Saccharomyces cerevisiae ORC2 in curated interaction databases, through Pathway Commons

ORC2 interacts with CDC21 (IntAct) [PMID 23851460]; CDC6 (IntAct/BioGRID) [PMID 11121019, 18647841, 22405012, 22421151, 23603117, 23851460 and 2 more]; CDC7 (BioGRID) [PMID 8657159]; CHL1 (BioGRID) [PMID 20980819]; DBF4 (BioGRID) [PMID 12441400, 16107698, 20436286]; FKH2 (BioGRID) [PMID 22265405]; HAT1 (IntAct/BioGRID) [PMID 16554755, 17880717]; MCM10 (BioGRID) [PMID 11168584, 26719337]; MCM2 (IntAct/BioGRID) [PMID 19934224, 23851460]; MCM3 (IntAct/BioGRID) [PMID 23851460, 28191893]; MCM5 (IntAct/BioGRID) [PMID 23851460, 28191893]; MCM6 (IntAct) [PMID 23851460]; MCM7 (IntAct/BioGRID) [PMID 23851460, 28191893]; NAB2 (BioGRID) [PMID 19840948]; ORC1 (IntAct/BioGRID) [PMID 7585959, 11805826, 12110181, 16429126, 16554755, 17880717 and 8 more]; ORC3 (IntAct/BioGRID) [PMID 8657159, 11805826, 16429126, 16547092, 16554755, 17825065 and 7 more]; ORC4 (IntAct/BioGRID) [PMID 11805826, 16429126, 16554755, 17880717, 18647841, 20732327 and 3 more]; ORC5 (IntAct/BioGRID) [PMID 11168584, 11805826, 16429126, 16554755, 17107343, 17825065 and 7 more]; ORC6 (IntAct/BioGRID) [PMID 11805826, 16429126, 16554755, 17825065, 17880717, 18647841 and 5 more]; PAB1 (IntAct/BioGRID) [PMID 16429126]; RPL7A (IntAct) [PMID 16429126]; RRS1 (IntAct/BioGRID) [PMID 16554755]; SPP1 (BioGRID) [PMID 18845545]; SSA1 (IntAct) [PMID 19536198]; SSA2 (IntAct) [PMID 16429126, 19536198].
ORC2 is in a complex with ORC1 (IntAct) [PMID 14681455]; ORC3 (IntAct) [PMID 14681455]; ORC4 (IntAct) [PMID 14681455]; ORC5 (IntAct) [PMID 14681455]; ORC6 (IntAct) [PMID 14681455].